Organism: Homo sapiens
Source: Harmonizome dataset Allen Brain Atlas Adult Human Brain Tissue Gene Expression Profiles
Set type: tissue
Association: gene-tissue associations by differential expression of gene across tissues
Measurement: gene expression by microarray

High expression (586):
POM121L8P, PRAP1, MOV10L1, CMTM1, FN3KRP, NLRP2, SP8, MRFAP1, PSORS1C1, ATP5MC1P5, ELP3, RTN1, PSMG3-AS1, TNFRSF14, KLK5, BHMT, CLDN20, DPAGT1, PPP1R14C, ATP6V1A, MOAP1, SENP3, SLC25A26, PTH2R, F8A1,
RCVRN, GNMT, SYCE1, ARMC10, YARS2, EARS2, KRTAP5-AS1, SLC4A1AP, CYTH2, PIP4K2C, CUL9, COPS7A, MAEL, TDO2, PTPN9, AQP9, ARL4D, ANXA8, SMIM24, SOHLH2, SLC39A4, FGL1, MTCH1, EFNA3, CFAP410,
PRPF19, FCRLB, TM7SF3, C17orf100, GPNMB, SENP2, FAM47E, LGMN, ASH2L, SNX3, COA3, PITRM1, RFT1, ELP5, ENDOV, EI24, CDKN2D, GPR61, LOC387820, ZFYVE21, TRAPPC2L, FDXACB1, MRPS7, METTL21C, NADK,
LOC440895, TMEM185A, MPO, RETREG2, MCHR2, BABAM1, DEFA3, CD177, NUDT9P1, IGFBP4, TNNI3K, TRAM2, CALHM2, ZMYND19, ATP6V1B1, OAZ1, DCTD, WDR46, RS1, PRPH2, DHRS4, LTK, SPATA2, CLTC, SPIC,
ARPC1A, ATG5, TNFSF13B, NORAD, CHD5, DYNC2I1, SPMAP2, TWIST2, RTN4IP1, DAGLB, CDO1, RNF32, AXIN2, SELENOT, CD3G, LOC644189, ACOT4, FAM234B, ACSM3, TBC1D25, CPNE8, CDC42SE2, EPHB4, UBXN10, USP9X,
ATP5PF, EIF1AD, PRKDC, LYRM4, STMN3, LPAR3, HERC2, LYRM1, CZIB, TEX29, CD5, GNB1L, MLLT11, UMODL1-AS1, GABARAPL1, C5orf34, DHRS4L1, LSM10, DORIP1, PIK3R4, MED10, UBE2M, LMAN2, PNMA6A, HK1,
GALNT11, RASD1, CLSTN1, ZNF25, BMP8A, CMAHP, PNMA3, CORO1A, COPS8, VDAC1, IFT38, MANBAL, SPAG7, IMMP2L, ARMC10P1, RHEBL1, ETF1, SLC25A25, ARF1, ZNF497, KAT14, EBNA1BP2, PEF1, GPR174, OCA2,
MYBPC2, MEDAG, ATXN7L3B, JMY, PSAP, CGREF1, KRAS, PIP4P1, COG8, ELAC2, CENPH, UBE2Q1, CACNB2, DCAF6, NAA80, S100A9, EIPR1, AHRR, GPI, SEC24D, PRNP, UBE2QL1, TLE3, MYBPC1, DDX25,
KIAA0232, PTPRF, OVOL2, ZDHHC16, CTSB, TASP1, MORN4, IAH1, AHCY, RNF41, XIST, ZNF2, PTCD1, MLF2, SNRPD2P1, GOLGA6L1, FAM32A, ADCK2, DPM1, DHRS4-AS1, OTOGL, PRKAG1, HEMK1, ABCF2, RGL1,
PUS1, BCL7B, EIF4A1P6, WNT2, SULT2B1, SEC16B, BTBD10, RUNDC1, CAMK1G, LDHA, SH2D5, LRRC20, CSRNP1, LAMB3, PCDHB6, DNAL4, STX19, EIF3C, LOC100126784, TIMM10, GSDME, CCDC68, NUDT4, TSPAN7, HPS6,
LOC283788, TVP23A, ARPP19, SURF6, LINC00632, SLC26A4-AS1, TARP, NOMO1, TSFM, GOLGB1, BTRC, MRPL9, ADGRB3, PSMG3, SNAPC5, WNT10B, ULBP2, LINC01140, NABP2, LOC254028, EMC1, LRATD1, MAP2K1, TOR3A, ASPM,
TNNT2, MRPL18, SNCA, VPS33B, LYSMD2, EIF4ENIF1, RAB40AL, UROD, MPRIP, RB1CC1, XPNPEP1, PSMG1, RRP1, PIN4, SERP2, ACTG1, CTDNEP1, SCHIP1, EMC4, VTA1, CYP26A1, STOML1, LOC644662, DNAJA2, PSMB7,
ARL14EP, TIPE1, EIF2S1, LINC00689, DCDC2, BIN3, UBE2Z, ADORA1, PKIG, TRIML2, MRFAP1L1, UQCC1, PTPN5, UBE2E3, IFT43, NDEL1, UBAP2, TPST2, FETUB, EIF3CL, TMEM59L, VGLL4, SNAP47, TFCP2, GJD4,
CASQ1, TMEM186, GSTO2, GALNTL5, DDB1, BOD1L2, CKAP5, CUL2, PDLIM1, TMEM242, C2orf69, NEMP1, AMN1, FADS3, MAIP1, KLHDC9, RAD51D, SOWAHB, PSMA5, LOC100133150, KCNMB3, NDUFB8, ARHGEF12, HTR3B, POTEM,
RNF5, GEMIN4, VCL, LINC01116, TSPOAP1, WSB2, USP25, ZFP1, GJD2, PPP3CA-DT, OR2L8, MAT2B, ST3GAL3, TBCC, HOPX, GET1, B3GNT2, ERG28, LINC00552, MED16, THYN1, DUSP2, LOC389895, HIF1AN, TYRP1,
TEX47, MEIS3, NCBP2AS2, GPA33, PLEKHA6, MAGOH, MTX2, SUPT7L, PRMT5, RRAGA, PKP3, BCAS3, DHX36, SURF1, THAP4, CRYGN, COP1, FGF22, GMPPB, FOXK1, FBXO16, ZNF436-AS1, SATB2-AS1, FXYD6, UTP25,
NEDD4L, C9orf40, TERF2, COL26A1, ATP5MC1, SNRNP25, GET4, AKAP8, ENOPH1, PLXNA1, UNC119, BRMS1L, DCLRE1A, CTU2, WNT2B, RPAP1, RMND5B, GEMIN8P4, PPIH, KDM3A, UBE2MP1, TIMM17A, WIPF2, CYP4X1, KBTBD8,
FHAD1, AHSA1, TUBGCP5, ARHGEF28, ACTR6, SUMO1P1, SNHG20, DDOST, HRCT1, HERC1, MIEF1, SFTPD, TRIM51EP, RTP1, ABO, STK4, EIF4E1B, ZSCAN12, RGS7, DUSP28, GOT1L1, BYSL, DCK, BEX2, TFPT,
DNAJC2, TUBG2, TPX2, DNAJA3, AADAT, SLC30A7, BLOC1S4, MED9, SGSM3, LOC729680, POLR3H, RIC8A, PTER, TUBAP2, TSPYL1, FMN2, LOC653513, TNNC2, SPATS2L, PEX11B, LRIF1, LOC554206, NIP7, LOC100128108, NEDD9,
NAV3, OAZ2, UBE2E2, SLX9P1, SLC60A1, CEP72, POLR2E, ANKRD30B, CALHM1, OPTN, GRB2, SLU7, PSMD9, COG5, CHERP, LOC90784, SNUPN, RXFP1, CDH8, MYOM2, KANSL3, RAB3GAP1, MNAT1, RUSC2, GSKIP,
NEDD8, GAA, KMO, KRT1, CMTM4, ATP6V1F, HGD, TFIP11, SLC24A4, ARL4A, LOC100128775, FAM120A2P, TMEM9B, FGF12, MAPK8IP2, PPP1CB, IPCEF1, GBP7, MRPS23, PIN1, MAGEF1, ABCA3, RABL2A, IFNGR2, ABI1,
SMAP2, SMARCAL1, RABEPK, LSM12, STYK1, CDC123, SATL1, ADCY6, STMN1, TCEA3, SIRT3, CCKBR, SMS, NPPA, KLHDC3, RABL2B, FBXO40, PPIL6, DHRS11, PRKN, GBA1, KAT7, RAP2A, ATG101, IQCF3,
NEURL4, PHACTR3, SLCO2A1, CNOT8, COPS6, BAIAP2L2, MPND, OTUD3, FARSA, CLUL1, TMEM14A, POLR1C, FLAD1, COPRS, ANKRD34A, KIAA1217, CIDEC, STK25, ZWINT, GBA1LP, YIPF1, USP7, ADCK1, CDK5, DENR,
PSMD3, NKPD1, SHC2, SNCB, NIF3L1, ARHGAP1, NCAPD3, EIF4G1, EIF1, TMEM183A, ERCC3

Low expression (973):
CIMAP1A LINC01144 LMNTD2 ZNF843 MAP2K7 FAM225A KRTAP12-4 KPLCE ADIG PCDHB1 ACTL10 ADAM6 GAB4 PRR22 MYBPC3 APOA4 THOC6 LEMD2 XPNPEP2 PAX9 DNAAF8 ZNF324B LTB4R2 LRIT1 ELOA3P
RUNX3 UGGT1 TAS2R50 KRTAP10-7 PICSAR TMEM255B IDO1 ZDHHC1 IGFALS BTN2A3P WDR38 TBX10 OR8G2P XYLT2 MYEOV RAB38 SLC28A1 PRF1 NLRP4 MNX1-AS1 NTN3 BHLHA15 DEFB135 ASB10 LOC441528
C16orf90 ERN2 OR2A2 ZNF746 DTX2 RHPN2P1 KIR3DL1 POU4F1 LCE2A IRX5 LENG9 VPREB1 INSL4 ATP13A5 BIN3-IT1 IL12RB1 AQP10 ZNF16 RIPOR3 H1-2 RGS13 CGB1 ZNF805 HDGF DEFB132
ATG4A R3HDML ENPP7 TBATA KRTAP4-3 SLC13A4 DBX1 PCYT1A APOBEC3B KRTAP20-2 UCMA CCT8L2 ZNF474 SOS1 CLCN1 POM121L4P CCL21 AMHR2 ASMTL-AS1 NR5A2 ANKRD53 PRR35 C11orf16 TSGA13 WAS
CIMAP2 MCHR2-AS1 CDSN ANKRD18A KRTAP3-2 SLC30A2 CPS1-IT1 PLA2G4F CCDC71 GHRHR PLA2G2D SHPK PHF12 MUC1 LINC00615 FGF8 SEMG2 HTR3C SCIMP COL6A6 USP30-AS1 DCST2 CSNK1A1P1 ZNF718 ADH4
GKN1 FAM167A-AS1 OR4D6 CLDN19 ADRB3 SSTR4 WFDC10A IGFL3 LHX9 KISS1 AJM1 ITPRID1 SLC5A10 CPZ DKKL1 TXLNGY DDX3Y MMP25 PNN IRX1 EPHX3 SLC13A2 MYO1H LOC644762 FOXE1
XKRX TRIOBP C12orf56 TP73 LOC100130256 CBLC PRSS53 KRTAP22-1 HSPB2 OXER1 HOXC11 CRLF2 OSR2 NKX6-3 TFF1 ZNHIT2 FLT4 SAA2 RSPH6A YIF1B KRTAP23-1 CIMIP7 PRODH2 SP3 CHAT
H2AC16 SLC35G1 NOS3 SLC5A5 RTL3 KRTAP8-1 FSCB NPFFR1 ZNF548 ANKRD33 GH1 IGF2 FLJ36848 MBD3L3 SLC22A31 UPK3B C20orf204 NCCRP1 LHX1 TTLL2 MAS1L IVL LOC401176 LOC441455 ASIC3
MROH6 RPS26P11 PTPRCAP CHST12 CHST4 GPHA2 LINC02913 PCDHA13 PRRG2 MIR646HG HSD11B2 KRT71 TNFRSF18 LINC02694 TCEA1 PDE9A PTGES2-DT OR52W1 CD3E INTS1 CSF2RB ERVV-1 C19orf44 CA12 WDTC1
PRLH H1-0 SYNE3 FPGT OTOP3 ADAMTSL4 OR3A3 F2RL1 ISX CASP16P FAM201B OR4X2 PAX1 FOXC2 SF3B4 CYP2F1 CAGE1 CCDC185 GIPR CACNG5 CCDC69 SLC6A3 C5orf46 SLC6A18 CIMAP1B
SYCN KIAA1549 ACIN1 PRICKLE3 FLJ42393 ACTL7A ACAD10 DEFB130A DEFB128 CRB3 AOC1 OMP TREML1 CDC50B NPY6RP CD3D AQP8 GUCY2GP FREY1 CHRNA4 NPAS4 MXD3 TCF23 TSPY1 SMAGP
SPOUT1 FFAR1 FUT7 ELMOD2 OR10H1 SIX5 ZNF665 PRAM1 IFT52 PITX2 PGK2 FAM222A-AS1 SLC17A3 DKFZP434A062 CLDN14 OR5C1 SCT CXCR1 OXT GGT3P OR13H1 BIRC6 PRSS45P ADRA2B SNX20
GLIS3-AS1 PNPLA1 CXCL8 UGT2A1 UTY KIR3DL3 LRRC10 PAX4 GATA1 NXF3 SMCO3 HCAR2 ABI3 ACSM2A ZNF565 TMEM174 LYPD3 TSPAN10 KLK2 QRFP SCGB1C1 KLHDC7A MMP11 MGC72080 MRGPRX4
IFNL3 AGER SLC46A1 CUBN XIRP2 WHRN HUS1B RPL34-DT OR6W1P PCDHGB1 PLEKHN1 LAMA4 PYY ATP4B HAND1 C6orf15 SPDYE2 FPR1 LTA SLC25A47 PMFBP1 PCP2 POLR2J LILRA6 ZNF252P
KRTAP10-10 NR0B2 CTF1 LOC100129917 APCDD1L ARTN GDF5 OR1E1 CLDN3 TAC4 SPATA25 MC3R PHOSPHO1 MCM3 HDHD5-AS1 IL17RE ZNF841 PARD6G-AS1 CIB3 KRTAP19-8 ZNF195 AMH LRRC30 FZD10 ARID3A
ZBTB42 MOGAT3 APC2 ODAD1 LOC729173 ARSI APCS SBSPON CCL15 PTGER2 TBX5 GPR148 DHTKD1 NDOR1 C8orf74 OR11H12 NAPSA LOC79160 FKBP4 HBBP1 OR4P4 IGF2-AS C2CD4A TTTY10 VSIG1
KLHDC7B PRSS47P GABRR1 GPX2 FRMD1 USP41P IGFLR1 GDPD4 PRR29 METAP1D OR5H1 FEV PCDHGA7 DGKQ JPH2 CLEC11A SLC6A6 OR3A1 KRT39 PPY2P EIF3B SUPT20H PLCXD2 CYP4A11 OR10G8
PAX7 EXOC5 CLCF1 CLIC6 KRTAP13-1 MAFA RIPK1 OVOL3 DKFZP434F142 MAGEB16 ZNF668 ASB16-AS1 KCND1 GDF7 UNC13D CYP3A4 MAGEB1 LIX1L MYBPH C11orf21 AZU1 FN3K PI3 OR10W1 ZNF860
ARID1B RNF212 CYP4F8 OR10A5 ACKR2 C16orf82 RASGRP4 ACCSL ACRBP CHMP4C GPR31 PHKA2 LOC440292 RTP2 LHB OR8U9 ISM2 C22orf15 GOLGA8EP NUDT8 ESR1 GPBAR1 IGHG2 PI15 SLC6A5
SLC26A2 KRTAP5-2 RNF151 NTMT2 UMOD KRT9 MAP1LC3BP1 PROM2 FCER2 RNASE4 LCE1F APOBEC3D LRP5 LRRC8E ZMIZ1 KRT34 PRR15L VCY LOC646719 GGTLC2 LINC02877 ZNF138 ZNF252P-AS1 OR2A14 LMAN1L
ABCG8 OR10Q1 ATOSB SCNN1B WASHC2A IFNA1 CDK15 LCK MUC6 SLC17A4 UBE2DNL NFATC1 NCR1 PCSK9 WFDC8 ALPP KRTAP6-1 ADGRD2 LOC729458 SLC1A5 RASSF9 SYT2 ATXN7 TMEM72 IZUMO1R
C4BPB PSG7 TTR DNAJC3 MLPH ADA2 RFX1 ANKRD65 SLC22A11 RPRD2 FAM187B PIK3R5 OR2H2 NLGN4Y CFAP97D1 HSBP1L1 WT1-AS CASP12 ZNF157 HSD3B7 CFAP161 CYB5R5 HAP1 FGF4 CDR1
GNRH2 SACK1E ZNF581 LOC441228 LILRA4 WASHC2C OR10A2 BTN3A2 TAAR2 TMEM277P ZNF37A FCRL2 INHBC NPAP1 ARPIN DLX4 KLC3 RAX PTPN7 FBXL9P WDR81 ZNF703 PRDM10-DT KRTAP2-3 FGFR4
CKM GZMM CEP350 TTC24 HASPIN CILP LCE3E TRIM74 ASF1B PRR23A CCL17 SCN4A REM2 GPR3 HMHB1 OR1S1 NKD1 LINC00205 SBK2 ZNF570 POU2F3 PRR25 PROP1 KRTAP13-4 PSMD5
GIP KCNE5 PADI4 TMPRSS15 MAMSTR PSKH2 LILRP2 PLCD1 GAL3ST2 NUCB1 LGALS12 KLHL33 CEACAM22P POLK MNX1 SLAMF9 TNK1 NLRC3 ALOX15 PLA2G4D EFNA2 LINC00029 G0S2 LOC392264 PMEL
P2RX3 LINC00304 MUC12 IRX4 ACKR5 CLDN6 RDH16 ICAM3 OR52E8 MIR1-1HG AQP5 TMPRSS6 MAP3K19 FBN3 SFN PRRG4 EXOC3L1 TMIGD2 TMCO2 GDF11 SPIB F5 BMF ABL1 KDM5D
ADAM33 ESPNL ACE LINC01588 TRIT1 NAALADL2 TPSG1 FAM90A27P ZNF468 MCM5 ESF1 DNM1P46 DCXR CATSPER4 SCGB2A2 KRTAP19-1 PSORS1C2 NLRP9 TMEM119 TEX44 KIFC1 POLR2A VPREB3 CRNN LOC284912
PCDHGA9 ACSM2B HCK DUXA PPY KBTBD13 PCNX3 GALP KRT15 CIDEB CEP85L MYO15B SIGLEC15 TYW1B PPCDC VGLL2 KRTAP4-5 TIGD4 PNP DNASE1L3 GSC2 PRM1 UNC93B5 ZNF791 CLCNKB
TKTL1 VRTN SLC36A3 GPHB5 MYD88 POLR2J2 UBE2E1 PLA2G12A GHSR CASKIN2 VSIG10L NOP14-AS1 JAK1 VWA5B1 AMN FAM222B MIOX OSM DPRX OPN1SW PYY2 TBXAS1 CLEC4M OR2W5 ZNF296
NACC2 STIMATE CMTM2 VENTX LINC02875 TTTY14 LMCD1 KLF1 APOC4 SERPINB10 CPA3 STX11 TTTY15 H2AC6 FKBP6 LINC00626 SHOX GRM4 COA4 ADAM15 RECK H6PD WDR93 FBXL19 SIGMAR1
NAPSB HOXA11 TRIM21 LRRC4B TRPV6 KLK3 DERL3 IFNA16 SPN SECTM1 TMEM61 GZMB NACAD QNG1 AURKB MB HCN3 SLC23A3 CDHR5 IGFBPL1 SMPDL3B NDUFB2-AS1 AMBP BCORP1 ZNF808
SH3BP2 LHX3 AUTS2 SLC67A2 TRGV5 CNFN VMAC TMPRSS2 OGDH DMRTA1 SEMG1 SKIC3 TLNRD1 CTRL LOC100129478 TBXT LINC01565 KCNV2 TRIM64EP H1-7 CNGA1 LSR ARID3B MAGEA12 OPA3
TLK2 TSGA10IP OSGIN1 CCDC134 C19orf25 UNKL ARHGEF15 KRTAP10-12 TSTD3P LINC00619 CLPS EN2 CCDC61 USP9Y HNRNPU ADAMTSL5 UCN2 CUTALP SYDE1 TH NCKAP5L CCDC78 CIMAP1C CDH16 C4BPA
SLC16A5 IL17A RNF187 LRRC3 EHMT1 HLA-F-AS1 TLX1 ANO7 TAS1R1 KLF14 ZNF467 SNHG1 PRDM13 SIAH1 MUC3A FAM193B RBMY1A3P ZNF462 RIPPLY1 KCNK15 RBMS2 SH2D3A SCARF1 CMKLR2 CYP26C1
POLR1A KCTD3 GDF6 LPAR4 C3orf22 CECR2 UNCX SLURP1 B4GALNT2 H1-6 MYH14 MGC34800 GALNT5 XKR8 PLSCR5 S100A14 CST2 GSTCD NPY4R WWOX OLMALINC TAS2R46 MTCP1 C5orf58 ARHGAP19
ATF7IP UPK2 UPF3A CDH24 NTF3 FOXD3 TNFRSF13C SPRR3 C11orf42 SFTPB STT3B FAM216B OR14A16 HAAO KCNQ4 AADACL3 TRIP13 ETV3 CABP4 POLM PRR23B CYP4B1 MIP AKT1S1 LHX8
TTLL10 SEMA4G C20orf141 TBC1D27P MFN1 OLIG3 SYCE2 LOC284648 PRR21 TCF7 SSX5 RORC SPMIP9 ATF5 SLC39A5 LMX1A MIB2 TMEM51 ZNF69 DUOXA1 FGD2 ZNF275 NHSL2 CCNJL SPRR4
ZDHHC19 ZBTB12 TTLL8 COL6A3 FSCN3 PERM1 NPBWR2 GJA10 MAB21L4 LOC79999 FBXL8 CYP2W1 ACP3 KRTAP12-3 CHAD DHH CCNP TRPM5 ARID3C ST8SIA2 SDC1 MIR205HG MASP1 OR4D2 FAM215A
ZNF93 RIBC1 SMTNL2 RXFP3 OR2AG2 SPHK1 IRGC FAM174C C7 DCAF8L1 MTRR LOC401480 FCGR3B OR5A2 CEACAM21 SLC22A20P OR52R1 OR5B21 HMX1 SLC39A7 NAT1 IPMK EPHA8

Gene list: anterior orbital gyrus, left
